regulation of cell morphogenesis
Danio rerio, Gene Ontology annotations

Any process that modulates the frequency, rate or extent of cell morphogenesis. Cell morphogenesis is the developmental process in which the shape of a cell is generated and organized.

Identifier: GO:0022604
Parent terms: is a regulation of anatomical structure morphogenesis
Regulates: regulates cell morphogenesis
Child terms with annotated genes: regulation of cell shape (28); positive regulation of cell morphogenesis (3); regulation of dendrite extension (1)
Aspect: biological process
Evidence codes: IEA electronic annotation; IMP mutant phenotype

Genes annotated directly (1):
- git2a (GIT ArfGAP 2a): acts upstream of or within, IMP PMID:21034731

Genes annotated directly: involved in, IEA (5):
- fmnl3 (formin like 3)
- fmnl1a (formin like 1a)
- fmnl1b (formin like 1b)
- fmnl2a (formin like 2a)
- fmnl2b (formin like 2b)

Further genes annotated to more specific terms (32):
amotl2b, cdc42ep1b, plxnc1, plxnb1b, msna, myh9b, stat3, gjd2b, palm1a, pard3ab, marchf7, obsl1b, rhobtb2b, fam171a1, tnika, rhobtb1, cdc42ep4b, popdc1, plxnb3, caprin2, palm1b, rhobtb4, myh10, palm2akap2, cdc42ep5,
amotl2a, palmdb, rhoga, msnb, palmda, alcama, plxnb1a
